# somatosensory cortex

Organism: Mus musculus
Source: Alliance of Genome Resources curated wild-type expression
Aspect: anatomical structure

Genes expressed here (45):
- Tspyl2 (TSPY-like 2): (TS28, western) PMID:21576927
- Tenm3 (teneurin transmembrane protein 3): (TS27, RNA in situ) PMID:16919471; (TS28, RNA in situ) PMID:16919471
- Cdh7 (cadherin 7, type 2): (TS28, RNA in situ) PMID:22102170
- Cdh24 (cadherin-like 24): (TS28, RNA in situ) PMID:22102170
- Cnr1 (cannabinoid receptor 1): (TS27, RNA in situ) PMID:18973587
- Lrrk2 (leucine-rich repeat kinase 2): (TS28, RNA in situ) PMID:23675505
- Slc32a1 (solute carrier family 32 (GABA vesicular transporter), member 1): (TS28, immunohistochemistry) PMID:28864826
- Igsf21 (immunoglobulin superfamily, member 21): (TS28, knock-in reporter) PMID:28864826
- Bcl11b (B cell leukemia/lymphoma 11B): (TS28, immunohistochemistry) PMID:27399968
- Ppp2ca (protein phosphatase 2 (formerly 2A), catalytic subunit, alpha isoform): (TS28, western) PMID:24194544
- Rbfox3 (RNA binding protein, fox-1 homolog (C. elegans) 3): (TS28, immunohistochemistry) PMID:31600777; (TS28, immunohistochemistry) PMID:27984743; 1 more
- Sorcs2 (sortilin-related VPS10 domain containing receptor 2): (TS28, RNA in situ) PMID:24715575
- Arhgap15 (Rho GTPase activating protein 15): (TS28, knock-in reporter) PMID:36568982
- Cdh9 (cadherin 9): (TS28, RNA in situ) PMID:22102170
- Prrt2 (proline-rich transmembrane protein 2): (TS28, western) PMID:27052163
- Sin3a (SIN3 transcription regulator family member A): (TS28, immunohistochemistry) PMID:27399968
- Ostf1 (osteoclast stimulating factor 1): (TS28, knock-in reporter) PMID:28936620
- Plk1 (polo like kinase 1): (TS28, immunohistochemistry) PMID:36067731
- Sorcs1 (sortilin-related VPS10 domain containing receptor 1): (TS27, RNA in situ) PMID:24715575
- Slc29a4 (solute carrier family 29 (nucleoside transporters), member 4): (TS28, RNA in situ) PMID:17408864
- Wac (WW domain containing adaptor with coiled-coil): (TS28, immunohistochemistry) PMID:37402055; (TS27, immunohistochemistry) PMID:37402055
- Etv5 (ets variant 5): (TS28, RNA in situ) PMID:24952961
- Npas2 (neuronal PAS domain protein 2): (TS28, RNA in situ) PMID:24952961
- Gphn (gephyrin): (TS28, immunohistochemistry) PMID:28864826
- Cdh12 (cadherin 12): (TS28, RNA in situ) PMID:22102170
- Kmt5b (lysine methyltransferase 5B): (TS28, RNA in situ) PMID:36897941
- Rorb (RAR-related orphan receptor beta): (TS28, immunohistochemistry) PMID:21799210; (TS27, immunohistochemistry) PMID:21799210
- Lhx6 (LIM homeobox protein 6): (TS28, knock-in reporter) PMID:22710612
- Grin2b (glutamate receptor, ionotropic, NMDA2B (epsilon 2)): (TS28, western) PMID:21576927
- Cdh10 (cadherin 10): (TS28, RNA in situ) PMID:22102170
- Olfm2 (olfactomedin 2): (TS28, knock-in reporter) PMID:25218043
- Nkx1-2 (NK1 homeobox 2): (TS28, RNA in situ) PMID:10681422
- Cdh19 (cadherin 19, type 2): (TS28, RNA in situ) PMID:22102170
- Cdh22 (cadherin 22): (TS28, RNA in situ) PMID:22102170
- Lsamp (limbic system-associated membrane protein): (TS28, RNA in situ) PMID:24633737
- Cdh18 (cadherin 18): (TS28, RNA in situ) PMID:22102170
- Calb2 (calbindin 2): (TS28, immunohistochemistry) PMID:18171687; (TS28, immunohistochemistry) PMID:36568982
- Efna5 (ephrin A5): (TS27, RNA in situ) PMID:12895420; (TS28, RNA in situ) PMID:24262147
- Cdh20 (cadherin 20): (TS28, RNA in situ) PMID:22102170
- Vip (vasoactive intestinal polypeptide): (TS28, immunohistochemistry) PMID:36568982
- Sst (somatostatin): (TS28, immunohistochemistry) PMID:32073399; (TS28, immunohistochemistry) PMID:36568982
- Ppp2cb (protein phosphatase 2 (formerly 2A), catalytic subunit, beta isoform): (TS28, western) PMID:24194544
- Pvalb (parvalbumin): (TS28, immunohistochemistry) PMID:32073399; (TS28, immunohistochemistry) PMID:33100228; 2 more
- Mid1 (midline 1): (TS28, western) PMID:24194544
- Epha5 (Eph receptor A5): (TS28, RNA in situ) PMID:9221918

Further genes annotated to more specific terms (42):
Abca2 Arc Bhlhe22 Bst1 Btg3 Cav1 Cdh8 Cntn5 Elmo1 Elmo2 Elmo3 Epop Erbb4 Fabp7 Gadd45a Gadd45b Gadd45g Gap43 Gfap Gpr50 Lhx2 Lncenc1 Ntn4 Olig2 Omg
Pdgfra Plcl2 Plxna2 Plxna4 Rora Rtn4 Satb1 Satb2 Sema6a Slc17a6 Slc17a7 Slc6a4 Tbc1d5 Tnc Unc5d Usp8 Wfs1

Identifier: EMAPA:36731
Parent terms: part of parietal cortex
Child terms with annotated genes: primary somatosensory cortex (51); secondary somatosensory cortex (7)
